microRNA set: cAMP-dependent protein kinase activity (GO:0004691)
Species: Homo sapiens
Database: miEAA, GO Annotations indirect mature

microRNAs (201):
hsa-miR-1468-3p, hsa-miR-520a-3p, hsa-miR-607, hsa-miR-603, hsa-miR-6887-3p, hsa-miR-3064-3p, hsa-miR-520c-3p, hsa-miR-1182, hsa-miR-5699-3p, hsa-miR-33a-5p, hsa-miR-3692-3p, hsa-miR-4286, hsa-miR-4491, hsa-miR-6870-3p, hsa-miR-3622a-3p, hsa-miR-93-5p, hsa-miR-4709-3p, hsa-miR-3149, hsa-miR-6749-3p, hsa-miR-764, hsa-miR-365a-3p, hsa-miR-3606-3p, hsa-miR-1297, hsa-miR-2277-3p, hsa-miR-7850-5p,
hsa-miR-1305, hsa-miR-137-3p, hsa-miR-7152-5p, hsa-miR-26a-5p, hsa-miR-4638-3p, hsa-miR-3941, hsa-miR-5689, hsa-miR-519d-3p, hsa-miR-4698, hsa-miR-561-3p, hsa-miR-196b-5p, hsa-miR-130b-3p, hsa-miR-372-3p, hsa-miR-513a-3p, hsa-miR-4465, hsa-miR-6778-3p, hsa-miR-4657, hsa-miR-373-3p, hsa-miR-4722-3p, hsa-miR-451b, hsa-miR-3978, hsa-miR-15a-5p, hsa-miR-362-3p, hsa-miR-515-3p, hsa-miR-7853-5p,
hsa-miR-4526, hsa-miR-7151-3p, hsa-miR-302c-3p, hsa-miR-20b-5p, hsa-miR-301a-3p, hsa-miR-4529-3p, hsa-miR-6747-3p, hsa-miR-106b-5p, hsa-miR-5193, hsa-miR-4729, hsa-miR-497-5p, hsa-miR-454-3p, hsa-miR-3622b-3p, hsa-miR-582-5p, hsa-miR-101-3p, hsa-miR-145-3p, hsa-miR-4686, hsa-miR-195-5p, hsa-miR-873-5p, hsa-miR-567, hsa-miR-8485, hsa-miR-195-3p, hsa-miR-6727-3p, hsa-miR-6754-3p, hsa-miR-873-3p,
hsa-miR-548e-5p, hsa-miR-4798-3p, hsa-miR-4715-3p, hsa-miR-3159, hsa-miR-9-5p, hsa-miR-3914, hsa-miR-16-2-3p, hsa-miR-4707-3p, hsa-miR-675-3p, hsa-miR-519a-3p, hsa-miR-520d-3p, hsa-miR-124-3p, hsa-miR-6833-5p, hsa-miR-520d-5p, hsa-miR-452-3p, hsa-miR-6769a-3p, hsa-miR-302a-3p, hsa-miR-513c-3p, hsa-miR-519b-3p, hsa-miR-636, hsa-miR-302e, hsa-miR-4667-3p, hsa-miR-30a-5p, hsa-miR-6858-3p, hsa-miR-548f-5p,
hsa-miR-524-5p, hsa-miR-26b-5p, hsa-miR-4295, hsa-miR-329-3p, hsa-miR-548x-5p, hsa-miR-877-3p, hsa-miR-4324, hsa-miR-4421, hsa-miR-3690, hsa-miR-1200, hsa-miR-301b-3p, hsa-miR-374a-5p, hsa-miR-4701-5p, hsa-miR-4749-3p, hsa-miR-520e-3p, hsa-miR-520b-3p, hsa-miR-548g-5p, hsa-miR-128-3p, hsa-miR-302d-3p, hsa-miR-19b-3p, hsa-miR-548aj-5p, hsa-miR-8061, hsa-miR-520f-3p, hsa-miR-5696, hsa-miR-519c-3p,
hsa-miR-1976, hsa-miR-186-3p, hsa-miR-544b, hsa-miR-19a-3p, hsa-miR-218-5p, hsa-miR-526b-3p, hsa-miR-20a-5p, hsa-miR-548aw, hsa-miR-22-3p, hsa-miR-6864-3p, hsa-miR-6748-3p, hsa-miR-412-3p, hsa-miR-16-5p, hsa-miR-29b-3p, hsa-miR-154-3p, hsa-miR-23b-3p, hsa-miR-487a-3p, hsa-miR-4520-2-3p, hsa-miR-4539, hsa-miR-6504-3p, hsa-miR-4520-3p, hsa-miR-130a-3p, hsa-miR-197-3p, hsa-miR-129-5p, hsa-miR-302b-3p,
hsa-miR-1-5p, hsa-miR-3120-3p, hsa-miR-376a-5p, hsa-miR-125b-5p, hsa-miR-4724-5p, hsa-miR-215-3p, hsa-miR-3666, hsa-miR-3184-3p, hsa-miR-487a-5p, hsa-miR-487b-5p, hsa-miR-331-3p, hsa-miR-616-3p, hsa-miR-586, hsa-miR-4258, hsa-miR-552-3p, hsa-miR-652-3p, hsa-miR-4676-5p, hsa-miR-744-5p, hsa-miR-4760-5p, hsa-miR-6767-3p, hsa-miR-30e-5p, hsa-miR-4279, hsa-miR-7158-3p, hsa-miR-424-5p, hsa-miR-5700,
hsa-miR-3660, hsa-miR-148b-3p, hsa-miR-375-3p, hsa-miR-1298-5p, hsa-miR-1-3p, hsa-miR-3672, hsa-miR-203a-5p, hsa-miR-299-3p, hsa-miR-6768-5p, hsa-miR-4781-3p, hsa-miR-6838-5p, hsa-miR-15b-5p, hsa-miR-105-5p, hsa-miR-3613-5p, hsa-miR-17-5p, hsa-miR-3190-3p, hsa-miR-374b-5p, hsa-miR-203a-3p, hsa-miR-4776-3p, hsa-miR-8063, hsa-miR-4740-3p, hsa-miR-4329, hsa-miR-6869-5p, hsa-miR-575, hsa-miR-106a-5p,
hsa-miR-297
